Organism: Mus musculus
Source: Mouse Genome Informatics, Mammalian Phenotype annotations of single-gene genotypes

Genes whose perturbation gives this phenotype (12):
- Prl7d1 (prolactin family 7, subfamily d, member 1): Prl7d1<em1Liga>/Prl7d1<em1Liga> PMID:31012985
- Hdac8 (histone deacetylase 8): Hdac8<tm1.2Eno>/Y PMID:32800293
- Cbs (cystathionine beta-synthase): Cbs<tm1Unc>/Cbs<tm1Unc> PMID:16984962
- Colgalt1 (collagen beta(1-O)galactosyltransferase 1): Colgalt1<tm1.1Gpt>/Colgalt1<tm1.1Gpt> PMID:31759980
- Plac1 (placental specific protein 1): Plac1<tm1(KOMP)Vlcg>/Plac1<+> PMID:22729990
- Nipbl (NIPBL cohesin loading factor): Nipbl<Gt(RRS564)Byg>/Nipbl<+> PMID:32800293
- Fbxl12 (F-box and leucine-rich repeat protein 12): Fbxl12<tm1Kei>/Fbxl12<tm1Kei> PMID:26124079
- Slk (STE20-like kinase): Slk<Gt(BC0415)Wtsi>/Slk<Gt(BC0415)Wtsi> PMID:24868594
- Cxxc5 (CXXC finger 5): Cxxc5<em1Mmda>/Cxxc5<em1Mmda> PMID:35390758
- Cxxc4 (CXXC finger 4): Cxxc4<em1Mmda>/Cxxc4<em1Mmda> PMID:35390758
- Ggnbp2 (gametogenetin binding protein 2): Ggnbp2<Gt(IST12476F10)Tigm>/Ggnbp2<Gt(IST12476F10)Tigm> PMID:26764350
- Alkbh1 (alkB homolog 1, histone H2A dioxygenase): Alkbh1<tm1.1Lpkn>/Alkbh1<tm1.1Lpkn> PMID:18163532

Further genes annotated to more specific terms (68):
Adam17, Adgrg6, Akt1, Arid1a, Arnt, Ascl2, Baiap2, Birc6, Braf, C3, Cdkn1c, Chm, Chtop, Cited1, Comt, Csde1, Csf2, Ddx3x, Dlk1, Dlx3, Dusp9, Egfr, Egln1, Elavl1, Elp1,
Erf, Esrrb, Esx1, Fbxw8, Fgfr2, Foxd3, G6pdx, Gjb3, Gjb5, Hand1, Hsd17b2, Hsf1, Il11ra1, Jup, Ldoc1, Map2k1, Mapk14, Mecr, Med1, Mpi, Myh9, Ncoa6, Nodal, Nrk, Numb,
Pbrm1, Pcgf6, Peg10, Phlda2, Prdm1, Ptp4a2, Raf1, Rbpj, Senp2, Slc38a4, Socs3, Sp3, Stk11, Syde1, Tex19.1, Tlk2, Zfat, Zfp36l1

Phenotype: abnormal placenta junctional zone morphology
any structural anomaly of the fetally derived placental region that separates the maternal uterine tissue from the placenta labyrinth
Identifier: MP:0008957
Synonyms: abnormal placental junctional zone morphology
Parent terms: is a abnormal placenta morphology
Child terms with annotated genes: abnormal spongiotrophoblast layer morphology (72); placenta junctional zone necrosis (1)
